# response to UV

Organism: Drosophila melanogaster
Source: Gene Ontology annotations
Aspect: biological process
Evidence codes: IDA direct assay; IMP mutant phenotype; ISS sequence or structural similarity

Any process that results in a change in state or activity of a cell or an organism (in terms of movement, secretion, enzyme production, gene expression, etc.) as a result of an ultraviolet radiation (UV light) stimulus. Ultraviolet radiation is electromagnetic radiation with a wavelength in the range of 10 to 380 nanometers.

Genes annotated directly (13):
- TotC (Turandot C): involved in, IDA PMID:11409894
- TotA (Turandot A): involved in, IDA PMID:11409894
- TotF (Turandot F): involved in, IDA PMID:11409894
- PCNA (Proliferating cell nuclear antigen): involved in, IDA PMID:17087725
- 14-3-3epsilon (14-3-3epsilon): involved in, IMP PMID:18665908
- hay (haywire): involved in, IMP PMID:1458540
- Xpd (Xeroderma pigmentosum D): involved in, IDA PMID:10198066; IDA PMID:11334141; IMP PMID:25431422
- p53 (p53): involved in, IMP PMID:16412438
- TotB (Turandot B): involved in, IDA PMID:11409894
- TotZ (Turandot Z): involved in, IDA PMID:11409894
- Tfb1 (Transcription factor B1): involved in, IMP PMID:12509240
- Tfb5 (Transcription factor B5): involved in, IDA PMID:19008953
- Tfb4 (Transcription factor B4): involved in, ISS PMID:10908585

Further genes annotated to more specific terms (18):
alph, CG17059, Cul4, Ercc1, mh, mrn, mus201, ninaB, ninaC, ninaD, ninaE, phr, PolH, Rh3, Rh4, Sod3, TotE, Xpac

Identifier: GO:0009411
Synonyms: response to ultraviolet light stimulus; response to ultraviolet radiation stimulus; response to UV light stimulus; response to UV radiation stimulus
Parent terms: is a response to light stimulus
Child terms with annotated genes: detection of UV (6); UV protection (4); response to UV-B (1); response to UV-C (1); cellular response to UV (16)
